Set: GOBP_VITAMIN_METABOLIC_PROCESS
Species: Mus musculus
Database: MSigDB 2026.2.Mm, GO biological process
Description: vitamin metabolic process
Exact source: GO:0006766

Members (50):
- Akr1a1 (aldo-keto reductase family 1, member A1)
- Alpl (alkaline phosphatase, liver/bone/kidney)
- Cbr1 (carbonyl reductase 1)
- Cbr1b (carbonyl reductase 1B)
- Cbr3 (carbonyl reductase 3)
- Cd320 (CD320 antigen)
- Ces1e (carboxylesterase 1E)
- Cubn (cubilin)
- Cyp24a1 (cytochrome P450, family 24, subfamily a, polypeptide 1)
- Cyp26a1 (cytochrome P450, family 26, subfamily a, polypeptide 1)
- Cyp26b1 (cytochrome P450, family 26, subfamily b, polypeptide 1)
- Cyp26c1 (cytochrome P450, family 26, subfamily c, polypeptide 1)
- Cyp27a1 (cytochrome P450, family 27, subfamily a, polypeptide 1)
- Cyp27b1 (cytochrome P450, family 27, subfamily b, polypeptide 1)
- Cyp2r1 (cytochrome P450, family 2, subfamily r, polypeptide 1)
- Cyp2w1 (cytochrome P450, family 2, subfamily w, polypeptide 1)
- Cyp3a13 (cytochrome P450, family 3, subfamily a, polypeptide 13)
- Cyp4f15 (cytochrome P450, family 4, subfamily f, polypeptide 15)
- Fgf23 (fibroblast growth factor 23)
- Gfi1 (growth factor independent 1 transcription repressor)
- Gsto1 (glutathione S-transferase omega 1)
- Gulo (gulonolactone (L-) oxidase)
- Ifng (interferon gamma)
- Lrp2 (low density lipoprotein receptor-related protein 2)
- Mthfsl (5, 10-methenyltetrahydrofolate synthetase-like)
- Nfkb1 (nuclear factor of kappa light polypeptide gene enhancer in B cells 1, p105)
- Pdxk (pyridoxal (pyridoxine, vitamin B6) kinase)
- Pdxp (pyridoxal (pyridoxine, vitamin B6) phosphatase)
- Plpbp (pyridoxal phosphate binding protein)
- Pltp (phospholipid transfer protein)
- Pnpo (pyridoxine 5'-phosphate oxidase)
- Prmt3 (protein arginine N-methyltransferase 3)
- Rdh1 (retinol dehydrogenase 1 (all trans))
- Rdh10 (retinol dehydrogenase 10 (all-trans))
- Rdh16 (retinol dehydrogenase 16)
- Rdh16f2 (RDH16 family member 2)
- Rdh19 (retinol dehydrogenase 19)
- Rdh9 (retinol dehydrogenase 9)
- Rfk (riboflavin kinase)
- Rgn (regucalcin)
- Slc19a2 (solute carrier family 19 (thiamine transporter), member 2)
- Slc19a3 (solute carrier family 19, member 3)
- Slc25a19 (solute carrier family 25 (mitochondrial thiamine pyrophosphate carrier), member 19)
- Snai1 (snail family zinc finger 1)
- Snai2 (snail family zinc finger 2)
- Thtpa (thiamine triphosphatase)
- Tnf (tumor necrosis factor)
- Tpk1 (thiamine pyrophosphokinase)
- Ubiad1 (UbiA prenyltransferase domain containing 1)
- Vkorc1 (vitamin K epoxide reductase complex, subunit 1)
